sildenafil
Homo sapiens, Harmonizome dataset CTD Gene-Chemical Interactions

Link: http://ctdbase.org/detail.go?type=chem&acc=C101426
Set type: chemical
Association: gene-chemical associations by manual literature curation
Measurement: association by literature curation

Genes (35):
- ACTA2 (actin alpha 2, smooth muscle)
- AGT (angiotensinogen)
- AKT1 (AKT serine/threonine kinase 1)
- ANGPT1 (angiopoietin 1)
- ARG1 (arginase 1)
- BAD (BCL2 associated agonist of cell death)
- BAX (BCL2 associated X, apoptosis regulator)
- BCL2 (BCL2 apoptosis regulator)
- BCL2L1 (BCL2 like 1)
- CASP3 (caspase 3)
- CASP9 (caspase 9)
- CAT (catalase)
- CEBPA (CCAAT enhancer binding protein alpha)
- CEBPB (CCAAT enhancer binding protein beta)
- CFTR (CF transmembrane conductance regulator)
- DES (desmin)
- EDN1 (endothelin 1)
- FABP4 (fatty acid binding protein 4)
- HMOX1 (heme oxygenase 1)
- IL4 (interleukin 4)
- IL5 (interleukin 5)
- MPO (myeloperoxidase)
- NOS2 (nitric oxide synthase 2)
- NOS3 (nitric oxide synthase 3)
- NPPB (natriuretic peptide B)
- PDE5A (phosphodiesterase 5A)
- PDE8B (phosphodiesterase 8B)
- PPARG (peroxisome proliferator activated receptor gamma)
- REN (renin)
- SLC22A2 (solute carrier family 22 member 2)
- SLC2A4 (solute carrier family 2 member 4)
- TNF (tumor necrosis factor)
- TP53 (tumor protein p53)
- TRPC6 (transient receptor potential cation channel subfamily C member 6)
- VEGFA (vascular endothelial growth factor A)
